negative regulation of gene expression, epigenetic
Canis lupus familiaris, Gene Ontology annotations

An epigenetic process that silences gene expression at specific genomic regions through chromatin remodeling either by modifying higher order chromatin fiber structure, nucleosomal histones, or the cytosine DNA methylation.

Identifier: GO:0045814
Synonyms: down regulation of gene expression, epigenetic; down-regulation of gene expression, epigenetic; downregulation of gene expression, epigenetic
Parent terms: is a negative regulation of gene expression; is a epigenetic regulation of gene expression
Child terms with annotated genes: heterochromatin formation (99); negative regulation of gene expression via chromosomal CpG island methylation (7)
Aspect: biological process
Evidence codes: IBA biological aspect of ancestor; IEA electronic annotation

Genes annotated directly (1):
- TASOR (transcription activation suppressor): involved in, IEA; IBA

Genes annotated directly: involved in, IEA (22):
- BMI1 (BMI1 proto-oncogene, polycomb ring finger)
- DNMT3L (DNA methyltransferase 3 like)
- DOT1L (DOT1 like histone lysine methyltransferase)
- EZH2 (enhancer of zeste 2 polycomb repressive complex 2 subunit)
- HDAC1 (histone deacetylase 1)
- HDAC6 (histone deacetylase 6)
- LHX2 (LIM homeobox 2)
- LOC119874747 (periphilin-1-like)
- MACROH2A1 (macroH2A.1 histone)
- MACROH2A2 (macroH2A.2 histone)
- MPHOSPH8 (M-phase phosphoprotein 8)
- MTA1 (metastasis associated 1)
- PCID2 (PCI domain containing 2)
- RIF1 (replication timing regulatory factor 1)
- SAMD7 (sterile alpha motif domain containing 7)
- SDR16C5 (short chain dehydrogenase/reductase family 16C member 5)
- SIRT6 (sirtuin 6)
- SUV39H1 (SUV39H1 histone lysine methyltransferase)
- SUV39H2 (SUV39H2 histone lysine methyltransferase)
- TASOR2 (transcription activation suppressor family member 2)
- TFAP2C (transcription factor AP-2 gamma)
- TRIM37 (tripartite motif containing 37)

Genes annotated directly: involved in, IBA; IEA (6):
MTF2 PHF1 PHF19 PPHLN1 PPM1D SMYD5

Further genes annotated to more specific terms (87):
A0A8I3NZV6, A0A8I3PKA5, A0A8I3PLP3, A0A8I3PWQ3, A0A8I3Q3X7, A0A8I3S8M0, ARB2A, ATRX, BAHD1, BAZ2B, BEND3, C19orf84, CBX1, CBX5, CDYL, CENPV, DAXX, DNMT1, DNMT3A, EHMT2, EZH1, FKBP6, H1-0, H2AC1, H2AC13,
H2AC14, H2AC15, H2AC16, H2AC19, H2AC21, H2AC25, H2AC4, H2AC6, H2AC9, H2AJ, H2AX, HAT1, HDAC2, HDAC3, HDAC8, HELLS, HMGB1, HNRNPK, JARID2, KAT8, KMT2D, LBR, LMNA, LMNB1, LMNB2,
LOC119864623, LOC491808, LRIF1, MBD1, MBD2, MBD3, MBD3L1, METTL3, NRDE2, PIWIL2, POLE3, RBM15, RBM15B, RLIM, RRP8, SETDB1, SIN3A, SIRT1, SMARCA5, SMARCAD1, SMCHD1, SPEN, SPOCD1, SPTY2D1, SUZ12,
TDRD1, TDRD5, TDRD9, TNP1, TNRC18, TRIM28, UBR5, UHRF1, UHRF2, ZNF445, ZNF512, ZNFX1
